Compound: Eicosapentaenoic acid
Species: Homo sapiens
Database: DSigDB
Evidence: PubChem bioassay activity

Targets (3):
- VDR (vitamin D receptor): Potency 39.8107 uM
- PPARG (peroxisome proliferator activated receptor gamma)
- GLS (glutaminase): Potency 31.6228 uM
